Organism: Drosophila melanogaster
Source: Gene Ontology annotations
Aspect: molecular function
Evidence codes: IBA biological aspect of ancestor; IDA direct assay; IEA electronic annotation

Genes annotated directly (1):
- Taldo: enables, IDA PMID:12459274; IEA; IBA

GO term: transaldolase activity
Catalysis of the reaction: sedoheptulose 7-phosphate + D-glyceraldehyde 3-phosphate = D-erythrose 4-phosphate + D-fructose 6-phosphate.
Identifier: GO:0004801
Synonyms: sedoheptulose-7-phosphate:D-glyceraldehyde-3-phosphate glyceronetransferase activity
Parent terms: is a transketolase or transaldolase activity
